Compound: NARINGENIN
Species: Homo sapiens
Database: Probes & Drugs

Targets (30):
- CA7 (carbonic anhydrase 7): biochemical pActivity 8.37
- CYP2C19 (cytochrome P450 family 2 subfamily C member 19): biochemical pActivity 5.4
- SLCO2B1 (solute carrier organic anion transporter family member 2B1): cellular pActivity 4.68
- ESR1 (estrogen receptor 1): biochemical pActivity 4.12
- HSD17B2 (hydroxysteroid 17-beta dehydrogenase 2): biochemical pActivity 4.84; cellular pActivity 4.84
- GLO1 (glyoxalase I): inhibitor; biochemical pActivity 4.76
- CYP1B1 (cytochrome P450 family 1 subfamily B member 1): biochemical pActivity 5.44
- HSD17B10 (hydroxysteroid 17-beta dehydrogenase 10): biochemical pActivity 4.7
- CA4 (carbonic anhydrase 4): biochemical pActivity 7.1
- LEF: biochemical pActivity 4.9
- ABCB1A: biochemical pActivity 4.54
- CA12 (carbonic anhydrase 12): biochemical pActivity 7.35
- AKR1B1 (aldo-keto reductase family 1 member B): biochemical pActivity 4.54
- CBR1 (carbonyl reductase 1): biochemical pActivity 5.06
- CYP1A2 (cytochrome P450 family 1 subfamily A member 2): biochemical pActivity 5.04
- HSD17B1 (hydroxysteroid 17-beta dehydrogenase 1): inhibitor; cellular pActivity 5.3
- SHBG (sex hormone binding globulin): biochemical pActivity 5.28
- PSMB5 (proteasome 20S subunit beta 5): cellular pActivity 4.34
- CYP3A4 (cytochrome P450 family 3 subfamily A member 4): biochemical pActivity 5.3
- CALM1 (calmodulin 1): biochemical pActivity 4.66
- FTL (ferritin light chain): biochemical pActivity 4.95
- GSK3B (glycogen synthase kinase 3 beta): biochemical pActivity 4.34
- ESR2 (estrogen receptor 2): partial agonist; biochemical pActivity 4.87
- CYP19A1 (cytochrome P450 family 19 subfamily A member 1): inhibitor; biochemical pActivity 6.0; cellular pActivity 5.4
- DPP4 (dipeptidyl peptidase 4): biochemical pActivity 6.62
- TTR (transthyretin): biochemical pActivity 5.79
- CYP1A1 (cytochrome P450 family 1 subfamily A member 1): biochemical pActivity 4.82
- CYP2C9 (cytochrome P450 family 2 subfamily C member 9): biochemical pActivity 4.9
- ABCC1 (ATP binding cassette subfamily C member 1 (ABCC1 blood group)): cellular pActivity 5.15
- AKR1C1 (aldo-keto reductase family 1 member C1): antagonist
